Organism: Rattus norvegicus
Source: Rat Genome Database disease ontology annotations
Evidence codes: ISO sequence orthology

Genes annotated directly (1):
- Map3k20 (mitogen-activated protein kinase kinase kinase 20): ISO from OMIM; ISO from ClinVar PMID:25741868

Disease: Split-Foot Malformation with Mesoaxial Polydactyly
Identifier: DOID:9008338
Synonyms: SFMMP; SPLIT-FOOT MALFORMATION-MESOAXIAL POLYDACTYLY SYNDROME
Parent terms: is a split hand-foot malformation; is a polydactyly; is a Congenital Limb Deformities
